regulation of synaptic vesicle fusion to presynaptic active zone membrane
Gallus gallus, Gene Ontology annotations

Any process that modulates the frequency, rate or extent of synaptic vesicle fusion to the presynaptic membrane.

Identifier: GO:0031630
Synonyms: regulation of synaptic vesicle fusion to pre-synaptic membrane; regulation of synaptic vesicle fusion to presynaptic membrane
Parent terms: is a regulation of vesicle fusion; is a regulation of synaptic vesicle membrane organization
Regulates: regulates synaptic vesicle fusion to presynaptic active zone membrane
Child terms with annotated genes: positive regulation of synaptic vesicle fusion to presynaptic active zone membrane (11); regulation of calcium-dependent activation of synaptic vesicle fusion (1)
Aspect: biological process
Evidence codes: IBA biological aspect of ancestor; IEA electronic annotation

Genes annotated directly (6):
- CPLX1 (complexin 1): involved in, IBA; IEA
- CPLX2 (complexin 2): involved in, IBA; IEA
- CPLX3 (complexin 3): involved in, IBA; IEA
- CPLX4 (complexin 4): involved in, IBA
- LOC769223 (complexin-3-like): involved in, IBA
- RAB3A (RAB3A, member RAS oncogene family): involved in, IEA

Further genes annotated to more specific terms (12):
RPH3A, SYT7, SYT4, SYT13, RPH3AL, DOC2B, A0A8V1AB59, SYT8, SYT9, SYT1, RIMBP2, SYT11
